Gene set: PMC3470785-NIHMS377161-supplement-12.pdf-621-KLF12 KLF12
Species: Homo sapiens
Database: Enrichr library Rummagene transcription factors
Study: PMC3470785
Set type: gene sets mined from supplementary tables of open-access papers
Resource: https://rummagene.com/

Genes (19):
- CCDC40 (coiled-coil domain 40 molecular ruler complex subunit)
- B4GALNT3 (beta-1,4-N-acetyl-galactosaminyltransferase 3)
- SPACDR (sperm acrosome developmental regulator)
- UNKL (unk like zinc finger)
- GPRIN1 (G protein regulated inducer of neurite outgrowth 1)
- SLC6A17 (solute carrier family 6 member 17)
- CD109 (CD109 molecule)
- RAP1GDS1 (Rap1 GTPase-GDP dissociation stimulator 1)
- ZNF488 (zinc finger protein 488)
- RPS15A (ribosomal protein S15a)
- ALS2CL (ALS2 C-terminal like)
- MRPL2 (mitochondrial ribosomal protein L2)
- TPM2 (tropomyosin 2)
- RNPC3 (RNA binding region (RNP1, RRM) containing 3)
- GPALPP1 (GPALPP motifs containing 1)
- RAB43 (RAB43, member RAS oncogene family)
- NCK1 (NCK adaptor protein 1)
- PRRT1 (proline rich transmembrane protein 1)
- CALHM6 (calcium homeostasis modulator family member 6)
